neuropeptide signaling pathway (GO:0007218)
Caenorhabditis elegans, WormEnrichr library GO Biological Process 2018

Set type: genes annotated to a Gene Ontology biological process

Genes (36):
- ZC266.1 (G-protein coupled receptors family 1 profile domain-containing protein)
- daf-38 (G-protein coupled receptor daf-38)
- nlp-40 (Peptide P4)
- flp-16 (GQTFVRF-amide)
- flp-18 (SVPGVLRF-amide 3)
- npr-16 (G-protein coupled receptors family 1 profile domain-containing protein)
- npr-17 (putative G-protein coupled receptor C06G4.5)
- flp-1 (SQPNFLRF-amide)
- npr-18 (Neuropeptide receptor 18)
- aex-2 (G-protein coupled receptor aex-2)
- npr-22 (Neuropeptide receptor 22)
- nlp-12 (Neuropeptide-Like Protein)
- npr-24 (G-protein coupled receptors family 1 profile domain-containing protein)
- npr-28 (G-protein coupled receptors family 1 profile domain-containing protein)
- flp-9 (KPSFVRF-amide 2)
- gnrr-2 (G-protein coupled receptors family 1 profile domain-containing protein)
- npr-27 (G-protein coupled receptors family 1 profile domain-containing protein)
- flp-22 (SPSAKWMRF-amide 3)
- flp-11 (SPLDEEDFAPESPLQ-amide)
- npr-23 (G-protein coupled receptors family 1 profile domain-containing protein)
- npr-26 (G-protein coupled receptors family 1 profile domain-containing protein)
- flp-7 (TPMQRSSMVRF-amide 2)
- npr-21 (G-protein coupled receptors family 1 profile domain-containing protein)
- flp-3 (TPLGTMRF-amide)
- flp-21 (GLGPRPLRF-amide)
- F36D4.4 (G-protein coupled receptors family 1 profile domain-containing protein)
- ckr-2 (G-protein coupled receptors family 1 profile domain-containing protein)
- npr-14 (G-protein coupled receptors family 1 profile domain-containing protein)
- pkc-1 (Protein kinase C;Protein kinase C-like 1B)
- npr-1 (Neuropeptide receptor npr-1)
- gnrr-3 (G-protein coupled receptors family 1 profile domain-containing protein)
- capa-1 (LYMARV-amide)
- gnrr-6 (G-protein coupled receptors family 1 profile domain-containing protein)
- AH9.4 (putative G-protein coupled receptor AH9.4)
- flp-13 (SPSAVPLIRF-amide)
- nmur-2 (Neuromedin U receptor homolog nmur-2)
